Cell type: GPin-BF Cholinergic GABA, allen brain
Species: Homo sapiens
Database: Human Reference Atlas ASCT+B tables
Located in: gray matter of forebrain
Organ: allen brain
References: https://doi.org/10.64898/2025.12.15.694531

Gene markers (2):
CNBD1, MEPE
